# FANCF

Organism: Homo sapiens
Source: miEAA, miRTarBase mature

microRNAs (39):
- hsa-miR-605-3p
- hsa-miR-7855-5p
- hsa-miR-889-3p
- hsa-miR-4775
- hsa-miR-32-3p
- hsa-miR-19b-1-5p
- hsa-miR-3910
- hsa-miR-7977
- hsa-miR-4755-3p
- hsa-miR-30b-5p
- hsa-miR-4284
- hsa-miR-146a-5p
- hsa-miR-3187-3p
- hsa-miR-19a-5p
- hsa-miR-7153-5p
- hsa-miR-4435
- hsa-miR-548s
- hsa-miR-30a-5p
- hsa-miR-1250-3p
- hsa-miR-146b-5p
- hsa-miR-4710
- hsa-miR-589-5p
- hsa-miR-30d-5p
- hsa-miR-153-5p
- hsa-miR-548an
- hsa-miR-5696
- hsa-miR-19b-2-5p
- hsa-miR-4701-5p
- hsa-miR-30e-5p
- hsa-miR-590-3p
- hsa-miR-2054
- hsa-miR-24-3p
- hsa-miR-588
- hsa-miR-30c-5p
- hsa-miR-2052
- hsa-miR-335-3p
- hsa-miR-5002-5p
- hsa-miR-664b-3p
- hsa-miR-579-3p
